Organism: Homo sapiens
Source: Enrichr library GeDiPNet 2023
Set type: genes associated with a disease
Resource: http://gedipnet.bicnirrh.res.in/

Genes (22):
ACTB, ACVR1, AKT1, CDC73, CYP1A1, DYNC2LI1, EGFR, FGFR2, FLCN, KLLN, NEK9, NTRK2, PIK3CA, PTEN, SDHB, SDHC, SDHD, SEC23B, SMO, TCTN3, TFAP2A, TSC2

Gene list: Hamartoma
